# ATP synthesis coupled electron transport (GO:0042773)

Organism: Mus musculus
Source: miEAA, GO Annotations indirect mature

microRNAs (4):
- mmu-miR-101a-3p
- mmu-miR-199a-3p
- mmu-miR-26a-5p
- mmu-miR-26b-5p
